# meiotic DNA double-strand break formation

Organism: Canis lupus familiaris
Source: Gene Ontology annotations
Aspect: biological process
Evidence codes: IBA biological aspect of ancestor; IEA electronic annotation; ISS sequence or structural similarity

The cell cycle process in which double-strand breaks are generated at defined hotspots throughout the genome during meiosis I. This results in the initiation of meiotic recombination.

Genes annotated directly (6):
- A0A8I3NB52: involved in, IEA
- HORMAD1 (HORMA domain containing 1): involved in, IEA; ISS
- IHO1 (interactor of HORMAD1 1): involved in, IEA; IBA
- MEI4 (meiotic double-stranded break formation protein 4): involved in, IEA; IBA
- MRE11 (MRE11 homolog, double strand break repair nuclease): involved in, IBA; IEA
- SPO11 (SPO11 initiator of meiotic double strand breaks): involved in, IEA

Identifier: GO:0042138
Parent terms: is a DNA metabolic process; is a meiosis I cell cycle process
